Organism: Caenorhabditis elegans
Source: WormBase anatomy annotations

Genes expressed here (3):
- egl-18 (Putative transcription factor egl-18): WBPaper00004833 | enriched, WBPaper00061340
- elt-6 (Transcription factor elt-6): WBPaper00004833
- hcp-3 (Histone H3-like centromeric protein hcp-3): uncertain, WBPaper00005281

Genes expressed here: enriched, WBPaper00061340 (298):
aak-2 aat-3 adah-1 adt-1 agr-1 ajm-1 anoh-2 ark-1 arl-13 arl-6 arrd-4 asp-4 ast-1 atic-1 B0432.9 bbs-1 bbs-2 bbs-4 bbs-5 bbs-8 bbs-9 brd-1 btb-10 C01G10.5 C01G5.25
C02B10.3 C02B10.4 C03B8.3 C03C10.2 C04A11.2 C09D4.1 C17E4.1 C17E4.19 C24H12.2 C27A2.8 C27A7.5 C28G1.2 C32B5.18 C33A12.3 C33A12.4 C37C3.17 C42D4.18 C43D7.8 C43H6.6 C48B4.3 C48D1.1 cank-26 cav-1 ccb-2 ccep-135
ccep-290 cdap-2 cdh-12 cdh-3 cdk-1 ced-11 ceh-13 ceh-43 ceh-48 ceh-8 cfi-1 che-13 che-2 clc-6 cle-1 clec-266 cnt-2 coel-1 col-150 col-50 col-72 crb-1 crim-1 cutl-29 D1081.6
daf-10 daf-19 daf-42 deg-1 del-2 dyf-1 dyf-11 dyf-13 dyf-17 dyf-2 dyf-3 dyf-5 dyf-7 dylt-2 E01A2.8 E01G4.5 efn-4 egl-1 egl-43 egl-46 enee-1 ethe-1 exc-9 F08D12.4 F11G11.4
F19G12.11 F19G12.3 F21D9.11 F31B12.4 F40F4.7 F48E3.6 F48E3.9 F52B5.7 F52G3.1 F58D2.2 F58D2.3 F59B10.2 famh-161 fbxa-137 fbxb-100 fbxb-105 fbxb-107 fbxb-111 fbxb-115 fbxb-42 fbxb-43 fbxb-44 fbxb-45 fbxb-50 fbxb-63
fbxb-69 fbxb-70 fbxb-75 fkh-8 flwr-1 fmi-1 gasr-8 gogo-1 grsp-2 H40L08.2 ham-1 hbl-1 hil-2 hil-3 hil-7 his-24 hlh-3 hmg-1.1 hmg-1.2 hmg-11 htz-1 ife-1 ift-139 ift-20 ift-81
ifta-1 ifta-2 igcm-1 igcm-4 ilys-4 ins-2 ins-3 jbts-14 K02B12.2 K04F10.2 K07C11.10 kbp-2 kmo-2 knl-2 kola-3 lelo-3 lem-3 lgc-20 lin-15A lin-17 lin-42 lin-5 lipl-7 lron-3 M01A8.1
M01D1.12 M01G12.7 M01H9.5 M110.9 mab-20 madf-5 magu-2 maph-9 mapk-15 mec-6 met-1 mis-12 mks-1 mks-3 mks-6 mksr-2 mnk-1 mrp-6 ndrr-2 nlg-1 nphp-1 nphp-4 osm-12 osm-5 osm-6
pac-1 plr-1 pmp-3 pold-2 pop-1 ptp-1 R01H2.8 R04A9.7 R07E5.17 R11G1.2 rab-10 rab-28 ral-1 rbbp-5 ref-2 rig-5 riok-1 rpi-2 rsa-1 rsa-2 sdz-10 sdz-9 sea-2 siah-1 skr-19
skr-20 skr-21 sld-5 smu-2 snpn-1 sox-2 spp-22 srbc-33 srh-171 srh-172 srh-173 srr-2 str-81 swsn-9 syd-9 sysm-1 T01B10.5 T02C1.2 T02G5.3 T05B11.7 T09B4.5 T22C1.6 T23C6.4 T24F1.7 T27F7.12
T28B8.1 tag-342 talp-3 tbb-4 tbcb-1 tctn-1 tmem-107 tmem-138 tmem-17 tmem-189 tmem-218 tmem-231 ubq-1 ugt-50 uig-1 unc-2 unc-83 unc-84 ver-3 W01C8.5 W04A8.3 wdr-60 wrm-1 xbx-1 Y105C5B.19
Y116F11A.6 Y11D7A.3 Y17D7B.10 Y17D7C.6 Y17G9B.11 Y22D7AL.4 Y50C1A.2 Y50D7A.10 Y54F10BM.9 Y57G11B.6 Y58A7A.4 Y58A7A.5 Y64G10A.7 Y66A7A.9 Y75B8A.18 ZC21.10 ZC373.5 ZC443.2 zfp-3 ZK287.1 ZK512.1 ZK783.7 ZK930.6

Structure: ABalapappaa
embryonic cell
Identifier: WBbt:0006542
Parent terms: is a embryonic cell
